Melevodopa
Homo sapiens, DSigDB

Evidence: PubChem bioassay activity

Targets (1):
- ARSA (arylsulfatase A): Potency 33.8078 uM
